6,7-dimethyl-8-ribityllumazine synthase activity
Candida albicans SC5314, Gene Ontology annotations

Catalysis of the reaction: 3,4-dihydroxy-2-butanone-4-phosphate + 5-amino-6-ribitylamino-2,4(1H,3H)-pyrimidinedione = 6,7-dimethyl-8-ribityllumazine + phosphate.

Identifier: GO:0000906
Parent terms: is a transferase activity, transferring alkyl or aryl (other than methyl) groups
Aspect: molecular function
Evidence codes: IBA biological aspect of ancestor; IDA direct assay

Genes annotated directly (1):
- RIB4 (lumazine synthase): enables, IDA PMID:17446177; IBA
